MORPHINE
Homo sapiens, Enrichr library DGIdb Drug Targets 2024

Set type: protein targets of a drug or compound
Resource: https://dgidb.org/

Genes (41):
- ABCB1 (ATP binding cassette subfamily B member 1)
- ABCC3 (ATP binding cassette subfamily C member 3)
- ARVCF (ARVCF delta catenin family member)
- CCKBR (cholecystokinin B receptor)
- CCR2 (C-C motif chemokine receptor 2)
- CYP1A2 (cytochrome P450 family 1 subfamily A member 2)
- CYP2B6 (cytochrome P450 family 2 subfamily B member 6)
- CYP2C9 (cytochrome P450 family 2 subfamily C member 9)
- CYP2D6 (cytochrome P450 family 2 subfamily D member 6 (gene/pseudogene))
- CYP3A4 (cytochrome P450 family 3 subfamily A member 4)
- CYP3A5 (cytochrome P450 family 3 subfamily A member 5)
- DRD2 (dopamine receptor D2)
- F2R (coagulation factor II thrombin receptor)
- GCG (glucagon)
- GRIN1 (glutamate ionotropic receptor NMDA type subunit 1)
- GRM1 (glutamate metabotropic receptor 1)
- HMOX2 (heme oxygenase 2)
- IL1B (interleukin 1 beta)
- ITGAM (integrin subunit alpha M)
- LPAR2 (lysophosphatidic acid receptor 2)
- MAPK14 (mitogen-activated protein kinase 14)
- NR4A1 (nuclear receptor subfamily 4 group A member 1)
- OPRD1 (opioid receptor delta 1)
- OPRK1 (opioid receptor kappa 1)
- OPRM1 (opioid receptor mu 1)
- PDYN (prodynorphin)
- PER1 (period circadian regulator 1)
- RHBDF2 (rhomboid 5 homolog 2)
- SULT1A4 (sulfotransferase family 1A member 4)
- SYP (synaptophysin)
- TAOK3 (TAO kinase 3)
- TBXA2R (thromboxane A2 receptor)
- TLR2 (toll like receptor 2)
- TXNRD2 (thioredoxin reductase 2)
- UGT1A3 (UDP glucuronosyltransferase family 1 member A3)
- UGT1A4 (UDP glucuronosyltransferase family 1 member A4)
- UGT1A5 (UDP glucuronosyltransferase family 1 member A5)
- UGT1A6 (UDP glucuronosyltransferase family 1 member A6)
- UGT1A7 (UDP glucuronosyltransferase family 1 member A7)
- UGT1A8 (UDP glucuronosyltransferase family 1 member A8)
- UGT1A9 (UDP glucuronosyltransferase family 1 member A9)
